Organism: Caenorhabditis elegans
Source: WormEnrichr library GO Biological Process AutoRIF Predicted zscore
Set type: genes predicted for the term from their co-expression with genes already linked to it

Genes (200):
abi-1, acly-2, acs-13, acs-4, ani-1, apr-1, apx-1, B0511.12, bath-40, bris-1, C01F1.6, C06A1.4, C27D9.1, C32D5.10, C33A11.2, C50F2.2, car-1, cbd-1, cbpl-1, cdk-2, cey-2, cgh-1, chin-1, clk-2, cls-3,
cnk-1, cpar-1, cpg-1, cpg-2, csk-1, cye-1, cyld-1, cyp-31A2, D1044.6, dab-1, dagl-2, daz-1, dgk-4, dgtr-1, dhhc-8, dog-1, efa-6, efn-4, efr-3, egg-1, egg-2, egg-3, egg-4, egg-6, egl-27,
ehs-1, elli-1, F13B12.6, F19B10.5, F26F2.7, F31F6.1, F33E11.3, F41H10.3, F43D2.2, F53C11.5, F53F8.5, F54D11.3, F54E12.2, F55A11.7, F56C9.10, fsn-1, fzr-1, gei-17, gex-3, gfat-1, gfat-2, gld-1, gld-4, gln-5, gsox-1,
gtbp-1, gyg-2, him-1, hmp-1, hmp-2, hrde-1, icp-1, ikke-1, ima-2, ing-3, inpp-4B, inpp-5K, itsn-1, K09D9.12, K09E3.7, K10C3.4, kca-1, kin-4, lat-1, let-526, let-711, lin-23, lin-36, lin-41, lin-45,
lip-1, lst-6, M01B12.4, M04F3.5, M106.2, maco-1, mel-11, memi-1, memi-2, memi-3, mex-1, mex-5, mrp-4, mtm-6, nefr-1, nhl-2, nhr-20, nhr-71, nos-1, npp-14, npp-7, npp-9, ntl-9, oma-2, osta-3,
par-3, parp-1, pcf-11, perm-1, pipp-4P, pis-1, pod-1, ppm-1.A, pqn-20, pqn-59, ptc-1, puf-10, puf-11, puf-3, puf-5, pup-2, pygl-1, R04D3.3, R10E4.11, rcor-1, ret-1, rin-1, rme-2, rnp-8, rskn-1,
scav-2, scc-3, sel-5, sel-8, set-14, skn-1, slfl-5, slmp-1, spk-1, sqv-2, sqv-5, T09A5.4, T19B4.5, T23B12.6, T24D1.3, T28B11.1, taf-6.2, tam-1, tbc-20, tres-1, tsct-2, ubxn-3, unc-11, unc-16, unc-34,
unc-40, unc-71, vab-1, vbh-1, vps-15, vps-50, W04A8.6, wdr-5.3, wee-1.3, wip-1, xpo-1, Y17G9B.8, Y43F8C.3, Y50D7A.8, Y55B1AR.2, Y56A3A.16, Y57A10A.31, Y59A8B.21, Y65A5A.2, Y73B3A.1, Y77E11A.7, zfp-1, znf-236, ztf-20, zyg-9

Gene list: positive regulation of apoptotic cell clearance (GO:2000427)
